Type I classical cadherins (CDH)
Homo sapiens, HGNC gene groups

Classical cadherins have an ectodomain comprising at least five consecutive cadherin repeats, a single transmembrane domain and a cytoplasmic domain containing two conserved motifs for binding to catenins. Type I classical cadherins are characterised by the presence of an HAV motif in the first extracellular repeat.   References: PMID:25253890, PMID:28268172.

Identifier: HGNC group 1185
Parent terms: subgroup of Major cadherins (CDH)

Members (5):
CDH1, CDH15, CDH2, CDH3, CDH4
